Organism: Mus musculus
Source: Gene Ontology annotations
Aspect: biological process
Evidence codes: IEA electronic annotation; IMP mutant phenotype; ISO sequence orthology

Genes annotated directly (3):
- Phox2b (paired-like homeobox 2b): involved in, IEA; ISO
- Prlh (prolactin releasing hormone): acts upstream of or within, IMP PMID:19033670
- Gbx2 (gastrulation brain homeobox 2): acts upstream of or within, IMP (results in development of glossopharyngeal ganglion) PMID:15996652; IMP (results in development of trigeminal ganglion) PMID:15996652; IMP (results in development of vagus ganglion) PMID:15996652

Further genes annotated to more specific terms (48):
Hoxb1 Kif26a Fzd3 Sema3a Nrp2 Phox2a Ednra Sema3f Fn1 Trp63 Hes3 Ret Gdnf Tfap2b Hlx Sox4 Hes1 Sox10 Adarb1 Ascl1 Hand2 Hoxb2 Egr2 Sox11 Plxna4
Nav2 Gfap Ctnnb1 Nf1 Ednrb Tlx2 Tbx1 Tfap2a Gata3 Insm1 Plxna3 Ntrk1 Hoxa1 Sox8 Six1 Gfra3 Ackr3 Nrp1 Erbb2 Vcam1 Ntf3 Slc6a4 Phactr4

GO term: autonomic nervous system development
The process whose specific outcome is the progression of the autonomic nervous system over time, from its formation to the mature structure. The autonomic nervous system is composed of neurons that are not under conscious control, and is comprised of two antagonistic components, the sympathetic and parasympathetic nervous systems. The autonomic nervous system regulates key functions including the activity of the cardiac (heart) muscle, smooth muscles (e.g. of the gut), and glands.
Identifier: GO:0048483
Parent terms: is a system development; is a animal gross anatomical part developmental process; part of nervous system development
Child terms with annotated genes: postganglionic parasympathetic fiber development (2); enteric nervous system development (16); sympathetic nervous system development (24); parasympathetic nervous system development (22); cardiac neuron differentiation (1); neural crest cell migration involved in autonomic nervous system development (7)
